Organism: Homo sapiens
Source: Harmonizome dataset CTD Gene-Chemical Interactions
Set type: chemical
Association: gene-chemical associations by manual literature curation
Measurement: association by literature curation

Genes (48):
AKT1, VEGFA, SOD2, RGS7, HTR2A, IRF1, CCL2, FSHB, IL6, MAP1LC3A, IL1B, VCAM1, MYC, PTGS2, BCL2, IFNG, NOS2, MAPK1, OXT, MAPK3, RELA, LEP, LY96, STAT1, AGT,
IFNA1, BAD, BIRC5, BIRC3, TNF, ICAM1, PRL, JAK1, GH1, MCL1, EGFR, JAK2, STAT5A, SRC, CSF3, CCND1, STAT3, CREBBP, BCL2L1, BAX, CCND3, IFNB1, CASP3

Set: alpha-cyano-(3,4-dihydroxy)-N-benzylcinnamide
Link: http://ctdbase.org/detail.go?type=chem&acc=C095512
